GOBP_NEGATIVE_REGULATION_OF_GENE_EXPRESSION_EPIGENETIC
Mus musculus, MSigDB 2026.2.Mm, GO biological process

negative regulation of gene expression, epigenetic

Exact source: GO:0045814

Members (216):
5430402P08Rik, Arb2a, Atf7ip, Atrx, Bahd1, Bap1, Baz1a, Baz2a, Baz2b, Bcl6, Bend3, Bmi1, Brca1, Cbx1, Cbx3, Cbx5, Cbx8, Cdan1, Cdk2, Cdyl, Cenpv, Chek1, Crebzf, Ctcf, Ctr9,
Daxx, Ddx4, Dicer1, Dnmt1, Dnmt3a, Dnmt3b, Dnmt3l, Dot1l, Eed, Ehmt1, Ehmt2, Elane, Epc1, Eri1, Eri2, Eri3, Ezh1, Ezh2, Firre, Fkbp6, G2e3, Gm52993, H1f0, H1f2, H1f9,
H2ab1, H2ab2, H2ab3, H2ac10, H2ac11, H2ac12, H2ac13, H2ac15, H2ac20, H2ac21, H2ac22, H2ac23, H2ac24, H2ac25, H2ac4, H2ac6, H2ac7, H2ac8, H2aj, H2al1a, H2al1b, H2al1j, H2al1k, H2al1o, H2al2a,
H2ap, H2ax, H2az1, H2az2, Hat1, Hdac1, Hdac2, Hdac3, Hdac4, Hdac6, Hdac8, Hdac9, Hells, Hm629797, Hmga2, Hmgb1, Hnrnpk, Hnrnpu, Hotair, Ifi207, Ing2, Jarid2, Kat8, Kcnq1ot1, Kdm5a,
Kmt2a, Kmt2b, Kmt2d, Kmt5a, L3mbtl1, Lbr, Lhx2, Lmna, Lmnb1, Lmnb2, Lrif1, Macroh2a1, Macroh2a2, Mael, Mbd1, Mbd2, Mbd3, Mbd3l1, Mcrip1, Mecp2, Mettl3, Mettl4, Mis18a, Morc1, Morc2a,
Morc2b, Mov10l1, Mphosph8, Mta1, Mtf2, Myc, N6amt1, Ncor2, Nrde2, Padi4, Pcgf3, Pcgf5, Pcid2, Phf1, Phf19, Phf2, Phf8, Piwil1, Piwil2, Piwil4, Pphln1, Ppm1d, Prdm14, Prmt5, Rb1,
Rbm15, Rbm15b, Resf1, Rif1, Rlf, Rlim, Rrp8, Rsf1, Rsl1, Samd7, Scmh1, Sdr16c5, Setdb1, Setdb2, Setmar, Sin3a, Sirt1, Sirt2, Sirt6, Sirt7, Smarca1, Smarca2, Smarca4, Smarca5, Smarcad1,
Smchd1, Smyd5, Spen, Spin1, Spocd1, Spty2d1, Suv39h1, Suv39h2, Suz12, Tasor, Tasor2, Tdrd1, Tdrd12, Tdrd3, Tdrd5, Tdrd9, Tex15, Tfap2c, Tnp1, Tnrc18, Tpr, Trim27, Trim28, Trim37, Trip12,
Ubr2, Ubr5, Ubtf, Uhrf1, Uhrf2, Usp7, Uty, Wdhd1, Wt1, Ythdc1, Zfp445, Zfp512, Zfp512b, Zfp57, Zfy2, Znfx1
